# myosin binding

Organism: Xenopus laevis
Source: Gene Ontology annotations
Aspect: molecular function
Evidence codes: IEA electronic annotation

Binding to a myosin; myosins are any of a superfamily of molecular motor proteins that bind to actin and use the energy of ATP hydrolysis to generate force and movement along actin filaments.

Genes annotated directly: enables, IEA (5):
- vezt.S (vezatin, adherens junctions transmembrane protein S homeolog)
- vezt.L (vezatin, adherens junctions transmembrane protein L homeolog)
- cald1.L (caldesmon 1 L homeolog)
- lsp1.L (lymphocyte specific protein 1 L homeolog)
- cald1.S (caldesmon 1 S homeolog)

Further genes annotated to more specific terms (1):
- spata6l.L (spermatogenesis associated 6-like L homeolog)

Identifier: GO:0017022
Parent terms: is a cytoskeletal protein binding
Child terms with annotated genes: myosin light chain binding (1)
